microRNA set: SLC35E2B
Species: Homo sapiens
Database: miEAA, miRTarBase mature

microRNAs (59):
- hsa-miR-106a-3p
- hsa-miR-122-5p
- hsa-miR-129-5p
- hsa-miR-130a-3p
- hsa-miR-130b-3p
- hsa-miR-137-3p
- hsa-miR-15a-5p
- hsa-miR-15b-5p
- hsa-miR-16-5p
- hsa-miR-17-5p
- hsa-miR-181d-3p
- hsa-miR-183-5p
- hsa-miR-195-5p
- hsa-miR-196a-5p
- hsa-miR-196b-5p
- hsa-miR-218-5p
- hsa-miR-24-3p
- hsa-miR-301a-3p
- hsa-miR-301b-3p
- hsa-miR-3135b
- hsa-miR-3194-3p
- hsa-miR-3622b-5p
- hsa-miR-3652
- hsa-miR-3666
- hsa-miR-367-5p
- hsa-miR-3927-3p
- hsa-miR-424-5p
- hsa-miR-4253
- hsa-miR-4284
- hsa-miR-4295
- hsa-miR-4423-5p
- hsa-miR-4430
- hsa-miR-454-3p
- hsa-miR-4650-3p
- hsa-miR-4670-3p
- hsa-miR-4771
- hsa-miR-497-5p
- hsa-miR-499b-5p
- hsa-miR-504-3p
- hsa-miR-5197-5p
- hsa-miR-564
- hsa-miR-569
- hsa-miR-5691
- hsa-miR-5702
- hsa-miR-6084
- hsa-miR-646
- hsa-miR-6501-5p
- hsa-miR-6716-5p
- hsa-miR-6805-3p
- hsa-miR-6831-5p
- hsa-miR-6838-5p
- hsa-miR-6862-5p
- hsa-miR-6869-5p
- hsa-miR-744-3p
- hsa-miR-8055
- hsa-miR-8057
- hsa-miR-8081
- hsa-miR-937-5p
- hsa-miR-944
